serine-type endopeptidase inhibitor activity
Drosophila melanogaster, Gene Ontology annotations

Binds to and stops, prevents or reduces the activity of a serine-type endopeptidase.

Identifier: GO:0004867
Parent terms: is a endopeptidase inhibitor activity
Aspect: molecular function
Evidence codes: IBA biological aspect of ancestor; IDA direct assay; IEA electronic annotation; IGI genetic interaction; IKR key residues; ISM sequence model; ISS sequence or structural similarity

Genes annotated directly (13):
- Acp62F (Accessory gland protein 62F): enables, IDA PMID:11805057
- CG14933 (uncharacterized protein): enables, IEA; ISS PMID:39019933
- CG42486 (uncharacterized protein): enables, ISS; IEA
- CG44008 (uncharacterized protein): enables, ISM; IEA
- Kaz-m1 (Kazal-type protease inhibitor m1): enables, IEA; ISM PMID:10903170
- nec (necrotic): enables, IDA PMID:12414799; IDA PMID:16360948; IEA
- Sfp23F (Seminal fluid protein 23F): enables, IEA; ISM PMID:18666829
- Spn27A (Serpin 27A): enables, IDA PMID:12408809; IGI with ea (has input ea; part of negative regulation of Toll signaling pathway) PMID:14654000; IDA (has input ea; part of negative regulation of Toll signaling pathway; occurs in perivitelline space) PMID:14667416; IEA; 1 more
- Spn28F (Serpin 28F): enables, IEA; ISS PMID:15345744
- Spn38F (Serpin 38F): enables, IEA; ISS PMID:15345744
- Spn42Da (Serpin 42Da): enables, IDA PMID:15201320; IDA PMID:15247425; IDA PMID:16989645; IEA
- Spn42Dd (Serpin 42Dd): enables, IDA (has input ea; part of negative regulation of Toll signaling pathway) PMID:14667416; IDA PMID:21576362; IEA
- Spn55B (Serpin 55B): enables, IDA PMID:10692585; IEA

Genes annotated directly: enables, IEA (75):
Acp24A4 axo CG10031 CG1077 CG12716 CG13694 CG14298 CG15721 CG16704 CG16713 CG17739 CG2816 CG30046 CG30203 CG31609 CG31704 CG31777 CG31778 CG32354 CG34280 CG34454 CG3513 CG42460 CG42464 CG42465
CG42467 CG42537 CG42713 CG42717 CG42798 CG42823 CG42828 CG43145 CG43165 CG43350 CG43703 CG45011 CG45012 CG5639 CG7695 CG7906 Cow fat-spondin Fs Kaz1-ORFB magu Oatp26F Oatp30B Oatp33Ea Oatp33Eb
Oatp58Da Oatp58Dc Ppn Reck Sfp24Ba Sfp24Bb Sfp24Bc Sfp24Bd Sfp24C1 Sfp33A3 Spn28B Spn28Da Spn28Dc Spn42Db Spn42Dc Spn42De Spn43Aa Spn43Ab Spn43Ad Spn47C Spn53F Spn75F Spn77Ba Spn88Ea Spn88Eb

Genes annotated directly: enables, IEA; IBA (10):
- CG13748 (uncharacterized protein)
- CG15418 (uncharacterized protein)
- IM33 (Immune induced molecule 33)
- CG42538 (uncharacterized protein)
- CG42827 (uncharacterized protein)
- CG34276 (uncharacterized protein)
- CG3604 (uncharacterized protein)
- CG42716 (uncharacterized protein)
- CG31515 (uncharacterized protein)
- CG17380 (uncharacterized protein)

Shown not to apply (13):
- Spn75F : enables, IKR PMID:19849829
- CG43366 (uncharacterized protein): enables, IKR PMID:21683256
- Acp76A (Accessory gland protein 76A): enables, IKR PMID:19849829
- Spn53F : enables, IKR PMID:19849829
- Spn47C : enables, IKR PMID:19849829
- Spn85F (Serpin 85F): enables, IKR PMID:19849829
- Spn77Bb (Serpin 77Bb): enables, IKR PMID:19849829
- Spn100A (Serpin 100A): enables, IKR PMID:19849829
- Spn77Bc (Serpin 77Bc): enables, IKR PMID:19849829
- Spn43Ad : enables, IKR PMID:19849829
- Spn28Db (Serpin 28Db): enables, IKR PMID:19849829
- Spn31A (Serpin 31A): enables, IKR PMID:19849829
- Spn43Ab : enables, IKR PMID:19849829
